PD231169
Homo sapiens, Probes & Drugs

Targets (6):
- ALDH1A1 (aldehyde dehydrogenase 1 family member A1): biochemical pActivity 4.45
- HPGD (15-hydroxyprostaglandin dehydrogenase): biochemical pActivity 4.55
- KDM4E (lysine demethylase 4E): biochemical pActivity 4.45
- LEF: biochemical pActivity 6.4
- POLB (DNA polymerase beta): biochemical pActivity 5.35
- TSHR (thyroid stimulating hormone receptor): biochemical pActivity 4.5
